Organism: Gallus gallus
Source: Gene Ontology annotations
Aspect: biological process
Evidence codes: IEA electronic annotation

Genes annotated directly (1):
- ITGB2 (integrin subunit beta 2): involved in, IEA

GO term: positive regulation of neutrophil degranulation
Any process that activates or increases the frequency, rate or extent of neutrophil degranulation.
Identifier: GO:0043315
Synonyms: positive regulation of neutrophil granule exocytosis; up regulation of neutrophil degranulation; up-regulation of neutrophil degranulation; upregulation of neutrophil degranulation
Parent terms: is a positive regulation of myeloid leukocyte mediated immunity; is a positive regulation of leukocyte degranulation; is a regulation of neutrophil degranulation; is a positive regulation of immune response
Regulates: positively regulates neutrophil degranulation
